serine-type peptidase activity
Danio rerio, Gene Ontology annotations

Catalysis of the hydrolysis of peptide bonds in a polypeptide chain by a catalytic mechanism that involves a catalytic triad consisting of a serine nucleophile that is activated by a proton relay involving an acidic residue (e.g. aspartate or glutamate) and a basic residue (usually histidine).

Identifier: GO:0008236
Parent terms: is a peptidase activity; is a serine hydrolase activity
Child terms with annotated genes: serine-type endopeptidase activity (125); serine-type exopeptidase activity (7)
Aspect: molecular function
Evidence codes: IBA biological aspect of ancestor; IEA electronic annotation; NAS non-traceable author statement

Genes annotated directly (1):
- f2 (coagulation factor II, thrombin): enables, NAS PMID:14757435

Genes annotated directly: enables, IEA (22):
pcsk9 dpp6a pcsk6 immp1l dpp6b mbtps1 irbpl prss23 prepl pcsk5b immp2l tpp1 dpp9 pcsk5a si:dkey-69o16.5 dpp10 furinb pcsk7 apeh2 tpp2 apeh1 fap

Genes annotated directly: enables, IBA (8):
fam111a.1, tmprss4a, zgc:100868, tmprss13b, tmprss3a, tmprss9, st14, tmprss13a

Further genes annotated to more specific terms (106):
- anos1a (anosmin 1a)
- c1s.2 (complement component 1, s subcomponent .2)
- c3a.1 (complement C3a, tandem duplicate 1)
- cela1.1 (chymotrypsin like elastase family member 1, tandem duplicate 1)
- cela1.2 (chymotrypsin like elastase family member 1, tandem duplicate 2)
- cela1.3 (chymotrypsin like elastase family member 1, tandem duplicate 3)
- cfb (complement factor B)
- cfi (complement factor I)
- corin (corin, serine peptidase)
- csmd3b (CUB and Sushi multiple domains 3b)
- cubn (cubilin (intrinsic factor-cobalamin receptor))
- dpp7 (dipeptidyl peptidase 7)
- ela2 (elastase 2)
- ela3l (elastase 3 like)
- f10 (coagulation factor X)
- f7i (coagulation factor VIIi)
- f7l (coagulation factor VII, like)
- f9bl
- gzm3 (granzyme 3, tandem duplicate 1)
- gzm3.2 (granzyme 3, tandem duplicate 2)
- gzm3.3 (granzyme 3, tandem duplicate 3)
- gzm3.4 (granzyme 3, tandem duplicate 4)
- gzma (granzyme A)
- gzmk (granzyme K)
- habp2 (hyaluronan binding protein 2)
- hgfac (HGF activator)
- hp (haptoglobin)
- hpn (hepsin)
- htra1a (HtrA serine peptidase 1a)
- htra1b (HtrA serine peptidase 1b)
- htra2-10 (HtrA serine peptidase 2-10)
- htra2-15 (HtrA serine peptidase 2)
- htra2-3 (HtrA serine peptidase 2-3)
- htra2-6 (HtrA serine peptidase 2-6)
- htra2-7 (HtrA serine peptidase 2-7)
- htra2-8 (HtrA serine peptidase 2-8)
- htra3b (HtrA serine peptidase 3b)
- htra4 (HtrA serine peptidase 4)
- lonp1 (lon peptidase 1, mitochondrial)
- lonp2 (lon peptidase 2, peroxisomal)
- masp1 (MBL associated serine protease 1)
- masp2 (MBL associated serine protease 2)
- ovch1 (ovochymase 1)
- pamr1a (peptidase domain containing associated with muscle regeneration 1a)
- pamr1b (peptidase domain containing associated with muscle regeneration 1b)
- parla (presenilin associated, rhomboid-like a)
- parlb (presenilin associated, rhomboid-like b)
- plat (plasminogen activator, tissue)
- plg (plasminogen)
- prcp (prolylcarboxypeptidase (angiotensinase C))
- procb
- proza (protein Z, vitamin K-dependent plasma glycoprotein a)
- prozb (protein Z, vitamin K-dependent plasma glycoprotein b)
- prss12 (serine protease 12)
- prss59 (serine protease 59, putative)
- prss59.2 (serine protease 59, tandem duplicate 2)
- rhbdd2 (rhomboid domain containing 2)
- rhbdd3 (rhomboid domain containing 3)
- rhbdf1b (rhomboid 5 homolog 1b (Drosophila))
- si:ch1073-280e3.1 (si:ch1073-280e3.1)
- si:ch211-122f10.4 (si:ch211-122f10.4)
- si:ch211-212d10.1 (si:ch211-212d10.1)
- si:ch211-51a6.2 (si:ch211-51a6.2)
- si:ch73-127m5.1 (si:ch73-127m5.1)
- si:dkey-10b15.8 (si:dkey-10b15.8)
- si:dkey-112g5.14
- si:dkey-16l2.17 (si:dkey-16l2.17)
- si:dkey-21e2.10 (si:dkey-21e2.10)
- si:dkey-21e2.11 (si:dkey-21e2.11)
- si:dkey-21e2.13 (si:dkey-21e2.13)
- si:dkey-21e2.14 (si:dkey-21e2.14)
- si:dkey-21e2.4 (si:dkey-21e2.4)
- si:dkey-21e2.7 (si:dkey-21e2.7)
- si:dkey-238d18.3 (si:dkey-238d18.3)
- si:dkey-32n7.7 (si:dkey-32n7.7)
- si:dkey-33c12.12 (si:dkey-33c12.12)
- si:dkey-33m11.7 (si:dkey-33m11.7)
- si:dkey-33m11.8 (si:dkey-33m11.8)
- si:dkey-78l4.1 (si:dkey-78l4.1)
- si:dkey-78l4.10 (si:dkey-78l4.10)
- si:dkey-78l4.2 (si:dkey-78l4.2)
- si:dkey-78l4.4 (si:dkey-78l4.4)
- si:dkey-78l4.5 (si:dkey-78l4.5)
- si:dkey-78l4.6 (si:dkey-78l4.6)
- si:dkey-78l4.7 (si:dkey-78l4.7)
- si:dkey-78l4.8 (si:dkey-78l4.8)
- si:dkey-84o3.7 (si:dkey-84o3.7)
- si:dkey-9p24.5 (si:dkey-9p24.5)
- si:dkeyp-93a5.3 (si:dkeyp-93a5.3)
- st14a (ST14 transmembrane serine protease matriptase a)
- swift (swift)
- tmprss15 (transmembrane serine protease 15)
- tmprss3b (transmembrane serine protease 3b)
- tmprss4b (transmembrane serine protease 4b)
- tmprss5 (transmembrane serine protease 5)
- tmprss6 (transmembrane serine protease 6)
- tmprss7 (transmembrane serine protease 7)
- tysnd1 (trypsin like peroxisomal matrix peptidase 1)
- wu:fb58h05 (wu:fb58h05)
- zgc:123217 (zgc:123217)
- zgc:123295 (zgc:123295)
- zgc:153968 (zgc:153968)
- zgc:163079 (zgc:163079)
- zgc:171509 (zgc:171509)
- zgc:171592 (zgc:171592)
- zmp:0000001088 (zmp:0000001088)
